GO term: negative regulation of interleukin-8 production
Species: Macaca mulatta
Database: Gene Ontology annotations
Description: Any process that stops, prevents, or reduces the frequency, rate, or extent of interleukin-8 production.
Identifier: GO:0032717
Synonyms: down regulation of interleukin-8 production; down-regulation of interleukin-8 production; downregulation of interleukin-8 production; negative regulation of IL-8 production
Parent terms: is a negative regulation of cytokine production; is a regulation of interleukin-8 production
Regulates: negatively regulates interleukin-8 production
Aspect: biological process
Evidence codes: IBA biological aspect of ancestor; IEA electronic annotation

Genes annotated directly (1):
- BPI (bactericidal permeability increasing protein): involved in, IBA

Genes annotated directly: involved in, IEA (12):
ANXA1, ANXA4, ARRB1, BCL3, CACTIN, CD33, ELANE, KLF4, MAPKBP1, PTPN22, SSC5D, TLR6
